Organism: Schizosaccharomyces pombe
Source: Gene Ontology annotations
Aspect: molecular function
Evidence codes: IBA biological aspect of ancestor; IEA electronic annotation

Genes annotated directly (1):
- scs7 (sphingolipid alpha-hydroxylase): enables, IEA; IBA

GO term: fatty acid 2-hydroxylase activity
Catalysis of the hydroxylation of the C-2 position in a fatty acid. The 2-hydroxylation may occur on free fatty acids or within the fatty acyl chain of a sphingolipid.
Identifier: GO:0080132
Synonyms: fatty acid alpha-hydroxylase activity
Parent terms: is a oxidoreductase activity, acting on paired donors, with incorporation or reduction of molecular oxygen, another compound as one donor, and incorporation of one atom of oxygen
